# ZNF107 (zinc finger protein 107)

Organism: Homo sapiens
Source: ChEA3 tissue library, brain
Content: genes co-expressed with the factor in samples of this tissue

Co-expressed genes (300):
PAICSP6, RPS3AP42, PPIL4, METTL15P3, NUP155, AC005105.2, ZNF271P, RP11-20I20.1, RPS20P5, BICC1, RP11-136C24.1, SLC25A39P2, HNRNPH1, LRRC40, ALG6, RP11-697N18.3, RP11-325O24.1, CYCSP41, OR8B8, AC074367.1, PAICSP5, GLCCI1, VN2R10P, RP11-72K17.1, WTAP,
SNRPE, HELLS, SRSF3, ZNF606, RPS4XP16, BRIP1, TLK1, RP11-381E24.1, SRSF6, OR10AA1P, CCDC121, GLYATL1P2, HMGB1P17, ZNF300P1, GLYATL1, MAD2L1, AF241726.2, PRKD3, RP11-507K12.1, FANCD2, SLC5A1, HEATR1, SRSF10, SMC3, SETP10,
HAT1, SLC30A7, ARL17B, HMGN2, HMGB1, GJC1, SLX4IP, SRP9, ZNF571, GAS2, SPC25, ESCO2, ETAA1, HMGB2, BLM, CDK1, VRK1, TMPO, TECRL, TMX1, H2AZ1, PMS1, RP11-378J18.10, CLK1, MAPK1IP1L,
CHD7, UBE2T, DHX36, RBMX, NFIB, ANP32E, CKS2, EYS, NFIA, RP11-313H3.1, TP53INP1, CHEK1, ZNF85, RP11-460G11.2, REST, NUSAP1, SINHCAF, MDM4, SPC24, CSNK1A1, CDCA7, IGDCC4, EXOSC8, BMPR1B, DBF4,
ATAD5, SAXO6, SNRPGP10, NECTIN4, FBXO24, NUDT16L2P, ZNF286A, VTA1, LRRC53, SRSF7, LLPH, NEMP1, CENPK, CCDC166, RBL1, TRIM59, PAPOLG, MMS22L, BRCA2, CDCA7L, PRPF40A, CIP2A, AC090154.1, CEP135, EEF1A1P19,
SYNE2, SPATA2P1, DCLRE1C, CABP4, RP11-386I23.1, ARID2, RRP15, DELEC1, SOX4, BIRC5, RP3-363L9.1, ZNF92, SOX11, SGO1, FBXO22, LINC02898, ZNF430, ZNF624, ADAMTS9, SNRPG, ZNF492, RP11-229P13.2, NHSL1, NBPF10, WRN,
PBK, RP11-678L1.1, TOR1AIP2, RFWD3, TCF23, AC073264.6, CASP2, AEBP2, ARF6, BARD1, HAUS1, TSPAN6, NIBAN3, ICE2, PCLAF, PTBP2, ZNF969P, KNL1, ARHGAP11B, SUMO2, KIAA1586, TIA1, MTF2, KIF11, ORC6,
FANCL, MASTL, RDX, THUMPD1, PIAS1, HNRNPKP5, TOB1, WEE1, RP11-33B1.1, COA1, SKA1, PPP1CB, TMSB15A, CKAP2, LY9, IFT74, VEZF1, CCND2, ZNF28, CSRP2, KIR3DX1, PSMD14, CENPN, HDAC2, NAP1L1,
LBR, NCBP2, PIF1, SMC4, AP006285.1, AP006285.2, PSMA3, CTCFL, CEP83, NOL11, GLYATL1P1, MCM3, CASP8AP2, TBC1D15, ZNF284, OLA1P3, ENAH, ASB4, PIGR, RPS4XP5, LIAS, PDE6A, ETNK1, VNN3P, MTPAP,
NOP58, ANKRD10, TBX19, OCLN, CTD-2535L24.2, KLHL27, NFX1, NPM1, CKAP2L, PCNA, AASS, SLFN12L, TFAP2C, TMEM116, CTD-2554C21.2, CNOT9, ZNF493, ZNF548, ILF2, CYP4F8, SLIRP-OT1, ZNF431, RAD52, KIF14, CNOT2,
KIF23, NUP107, SP8, RP11-139K1.2, OR4A14P, RPL7L1P2, USP3, CENPM, AKR1B15, MELK, RBBP4, ZNF207, REXO1L1P, MKI67, TERF1, SCART1, FANCI, RP11-234B24.6, PHF20, G2E3, AC008565.1, RP11-351O1.4, ZNF490, EZH2, RRM1,
BNIP2, RPL31P47, STMP1, THOC2, PHIP, CEP57, SULT1C5P, ZNF101, CRX, SKA3, KIF4A, ZNF738, AC093166.3, BCL11A, CCNB2, CFAP107, ACSM2B, ZNF626, F2RL3, SHQ1, HCAR1, SET, RP11-723O4.6, NAA15, AL645728.1
